anterior subcapsular cataract
Mus musculus, Mouse Genome Informatics, Mammalian Phenotype annotations of single-gene genotypes

a lens opacity localized beneath the anterior lens capsule

Identifier: MP:0010252
Synonyms: anterior subcapsular cataracts; anterior subcapsular opacity
Parent terms: is a subcapsular cataract

Genes whose perturbation gives this phenotype (6):
- Bmp4 (bone morphogenetic protein 4): Bmp4<tm1Blh>/Bmp4<+> PMID:11722794
- Col4a1 (collagen, type IV, alpha 1): Col4a1<Svc>/Col4a1<+> PMID:11929848
- Dmd (dystrophin, muscular dystrophy): Dmd<mdx>/Dmd<mdx> PMID:2250175; Dmd<mdx>/Y PMID:2250175
- Loxl1 (lysyl oxidase-like 1): Loxl1<tm1Tili>/Loxl1<tm1Tili> PMID:24425853
- Rgn (regucalcin): Rgn<tm1Aish>/Rgn<tm1Aish> PMID:22155581; Rgn<tm1Aish>/Y PMID:22155581
- Tim (translocation induced circling mutation): Tim<T(4;17)3Lws>/Tim<+> PMID:9922387
